Organism: Homo sapiens
Source: Harmonizome dataset Klijn et al., Nat. Biotechnol., 2015 Cell Line Gene Mutation Profiles
Set type: cell line
Association: gene-cell line associations by mutation of gene in cell line
Measurement: single nucleotide polymorphism by microarray

Genes (132):
ORC5, ASH1L, RGP1, LAMB3, EP400, GALK2, IRAK2, DYNC1H1, DOCK10, CEMIP, EIF2AK2, PLXNA1, SWT1, ZNF436, ECT2, M6PR, TTLL5, TKT, CEP68, CYP26B1, CLSTN3, WNK2, RAB11FIP5, NCK2, MTMR11,
TBC1D4, NAE1, PEX5, SLC25A27, SLC11A1, TPGS1, QSER1, SSBP1, TEX9, DYNC2H1, SCAF11, BRF1, LRRCC1, IFT122, ZC3H13, CDH5, KCNJ18, MAP2K1, ZBED4, ADAR, CARMIL1, WDR36, UBE2O, MAN2C1, PIGG,
ADGRV1, PDE1C, SCCPDH, ARFGEF1, PLEC, POLG, INTS2, YBX2, MESP1, POLQ, YEATS2, SRSF4, PDE8A, OBSL1, KIF20A, LZTR1, KMT2D, GPAT4, SSC4D, TRIM9, SNRPN, RP1L1, RECQL4, UBA2, CDC5L,
MRTFB, PUDP, RBM10, FASTK, ABHD1, SEC31B, KCNJ12, SESN2, NIPBL, TMBIM1, INCENP, PARP10, SLC5A3, HSD17B6, ZNFX1, FOXM1, TTC3, ZNF469, PARD6A, LMTK3, FAN1, UBR5, SAMTOR, HDAC9, DARS1,
FRRS1, SLC25A13, TP53, TTC31, AKR1C3, MFN2, RNF6, B4GALT2, RAPGEF3, DYSF, ARHGEF10L, CEP250, EXOSC6, EPHX2, BMP1, MICALL2, TESMIN, NEK1, ERGIC2, LZTS3, AKR1C4, TCERG1, KIF27, CYP2B6, UBXN4,
HUS1, PKD1L2, MUC4, PHF8, KIF21A, MUC16, ARHGEF25

Set: NCI-H1437
